Gene set: Ammonium/urea transporter
Species: Homo sapiens
Database: Harmonizome dataset InterPro Predicted Protein Domain Annotations
Link: https://www.ebi.ac.uk/interpro/entry/IPR029020
Set type: protein domain
Association: protein-protein domain associations by sequence similarity to domain signatures
Measurement: association by computational motif search

Genes (7):
- RHAG (Rh associated glycoprotein)
- RHBG (Rh family B glycoprotein)
- RHCE (Rh blood group CcEe antigens)
- RHCG (Rh family C glycoprotein)
- RHD (Rh blood group D antigen)
- SLC14A1 (solute carrier family 14 member 1 (Kidd blood group))
- SLC14A2 (solute carrier family 14 member 2)
